GO term: transcription factor TFIIIB complex
Species: Bos taurus
Database: Gene Ontology annotations
Description: A transcription factor complex that is involved in regulating transcription from RNA polymerase III (Pol III) promoters. TFIIIB contains the TATA-binding protein (TBP) and two Pol III-specific proteins, B'' and BRF.
Identifier: GO:0000126
Parent terms: is a RNA polymerase III transcription regulator complex
Aspect: cellular component
Evidence codes: IBA biological aspect of ancestor; IEA electronic annotation; ISS sequence or structural similarity

Genes annotated directly (3):
- BDP1 (B double prime 1, subunit of RNA polymerase III transcription initiation factor IIIB): part of, IBA
- BRF1 (BRF1 RNA polymerase III transcription initiation factor subunit): part of, IBA
- BRF2 (BRF2 RNA polymerase III transcription initiation factor subunit): part of, ISS; IEA
